# URINARY ALBUMIN-TO-CREATININE RATIO IN NON-DIABETICS

Organism: Homo sapiens
Source: Enrichr library GWAS Catalog 2025
Set type: genes mapped to variants associated with a trait
Resource: https://www.ebi.ac.uk/gwas

Genes (17):
MUC1, SSX2IP, FAM171B, MYOM1, SGO2, ITGAV, KIAA0408, MTCL3, TRIM46, THBS3, KCTD18, CUBN, RSU1, GABRG3, SPATS2L, LPAR3, LPIN2
